# Eno2

Organism: Mus musculus
Source: miEAA, NPInter mature

microRNAs (11):
- mmu-miR-183-5p
- mmu-miR-184-3p
- mmu-miR-29b-3p
- mmu-miR-29c-3p
- mmu-miR-31-5p
- mmu-miR-320-3p
- mmu-miR-324-5p
- mmu-miR-409-3p
- mmu-miR-423-3p
- mmu-miR-542-3p
- mmu-miR-6921-5p
